# deafness, dystonia, and cerebral hypomyelination

Organism: Rattus norvegicus
Source: Alliance of Genome Resources disease annotations
Evidence codes: IEA electronic annotation

A syndrome characterized by motor and intellectual disabilities, dystonia, sensorineural deafness, white-matter changes and disorganization of the Golgi apparatus that has material basis in heterozygous mutation in the BCAP31 gene on chromosome Xq28.

Associated genes (1):
- Bcap31 (B-cell receptor-associated protein 31): implicated via orthology, IEA based on BCAP31 (Hsa)

Identifier: DOID:0112123
Synonyms: BCAP31-related condition; contiguous Abcd1/Dxs1375e deletion syndrome; DDCH; severe motor and intellectual disabilities-sensorineural deafness-dystonia syndrome; severe motor and intellectual disabilities-sensorineural hearing loss-dystonia syndrome
Parent terms: is a X-linked dominant disease; is a chromosomal disease; is a syndrome; is a Multiple Abnormalities
